Gene list: ptprz1
Species: Homo sapiens
Database: Harmonizome dataset GeneRIF Biological Term Annotations
Description: protein tyrosine phosphatase, receptor-type, Z polypeptide 1. This gene encodes a member of the receptor protein tyrosine phosphatase family. Expression of this gene is restricted to the central nervous system (CNS), and it may be involved in the regulation of specific developmental processes in the CNS. Alternatively spliced transcript variants encoding different isoforms have been described for this gene. [provided by RefSeq, May 2011] (NCBI Entrez Gene Database, 5803)
Set type: biological term
Association: gene-biological term associations from literature-supported statements describing functions of genes
Measurement: association by literature curation

Genes (4):
- ELK1 (ETS transcription factor ELK1)
- EPAS1 (endothelial PAS domain protein 1)
- PTN (pleiotrophin)
- PTPRZ1 (protein tyrosine phosphatase receptor type Z1)
